H2BC6 (Homo sapiens): relations recorded in curated interaction databases

H2BC6 interacts with ACOT2 (IntAct/BioGRID) [PMID 25281560]; ACTB (IntAct) [PMID 15047060]; ACTL6A (BioGRID) [PMID 33961781, 34079125]; ACTL6B (BioGRID) [PMID 33961781]; ACTR6 (IntAct/BioGRID) [PMID 24463511, 25281560, 33961781]; ADARB1 (BioGRID) [PMID 32433965]; ADNP (BioGRID) [PMID 34079125]; AHCTF1 (BioGRID) [PMID 34079125]; ALKBH5 (BioGRID) [PMID 34079125]; ALYREF (BioGRID) [PMID 34079125]; ANLN (IntAct/BioGRID) [PMID 25281560, 34079125]; ANP32E (IntAct/BioGRID) [PMID 24463511, 33961781]; ANXA1 (IntAct) [PMID 15047060]; ANXA2 (IntAct) [PMID 15047060]; ANXA6 (IntAct) [PMID 15047060]; AP1B1 (BioGRID) [PMID 33961781]; AP2M1 (IntAct/BioGRID) [PMID 32296183]; AR (BioGRID) [PMID 32814769]; ARHGAP11A (IntAct/BioGRID) [PMID 25281560]; ARID3A (BioGRID) [PMID 34079125]; ARID4A (IntAct/BioGRID) [PMID 25281560]; ARID4B (IntAct/BioGRID) [PMID 25281560, 34079125]; ARID5B (BioGRID) [PMID 33961781]; ARL6IP4 (IntAct/BioGRID) [PMID 25281560]; ASH2L (BioGRID) [PMID 34079125].
H2BC6 interacts with ATAD2 (IntAct/BioGRID) [PMID 25281560, 34079125]; ATAD5 (IntAct/BioGRID) [PMID 25281560, 34079125]; ATF1 (BioGRID) [PMID 34079125]; ATG12 (IntAct) [PMID 17353931]; ATP5F1A (IntAct) [PMID 15047060]; ATRX (BioGRID) [PMID 34079125]; ATXN7 (IntAct) [PMID 15115762]; AURKB (IntAct/BioGRID) [PMID 25281560, 34079125]; BABAM2 (IntAct/BioGRID) [PMID 25281560]; BANF1 (BioGRID) [PMID 34079125]; BAP1 (BioGRID) [PMID 35446349]; BARD1 (IntAct/BioGRID) [PMID 25281560]; BAZ1A (BioGRID) [PMID 34079125]; BAZ1B (BioGRID) [PMID 34079125]; BAZ2A (BioGRID) [PMID 34079125]; BBX (IntAct/BioGRID) [PMID 25281560, 34079125]; BCL10 (IntAct/BioGRID) [PMID 17353931]; BCL7C (BioGRID) [PMID 34079125]; BCOR (BioGRID) [PMID 34079125]; BCORL1 (IntAct/BioGRID) [PMID 25281560]; BIRC5 (IntAct/BioGRID) [PMID 25281560]; BLM (BioGRID) [PMID 34079125]; BMI1 (IntAct/BioGRID) [PMID 34316702]; BMS1 (BioGRID) [PMID 34079125]; BOP1 (BioGRID) [PMID 34079125].
H2BC6 interacts with BPTF (BioGRID) [PMID 34079125]; BRCA1 (IntAct/BioGRID) [PMID 25281560, 34079125]; BRD1 (IntAct/BioGRID) [PMID 25281560, 34079125]; BRD2 (IntAct/BioGRID) [PMID 25281560, 34079125]; BRD3 (IntAct/BioGRID) [PMID 25281560, 34079125]; BRD4 (BioGRID) [PMID 31239290, 34079125]; BRD7 (BioGRID) [PMID 34079125]; BRD8 (IntAct/BioGRID) [PMID 24463511, 25281560, 33961781, 34079125]; BRPF1 (BioGRID) [PMID 34079125]; BTF3 (BioGRID) [PMID 33644029]; BUD31 (BioGRID) [PMID 34079125]; BYSL (BioGRID) [PMID 34079125]; C16orf87 (BioGRID) [PMID 33961781]; C17orf49 (IntAct/BioGRID) [PMID 25281560, 34079125]; C1QBP (BioGRID) [PMID 34079125]; C1orf174 (BioGRID) [PMID 34079125]; C1orf52 (BioGRID) [PMID 34079125]; C9orf78 (IntAct/BioGRID) [PMID 25281560]; CACTIN (BioGRID) [PMID 34079125]; CBX1 (IntAct/BioGRID/HPRD) [PMID 17158748, 21888893, 34079125]; CBX2 (IntAct/BioGRID) [PMID 21282530, 25281560, 34079125]; CBX3 (BioGRID) [PMID 34079125]; CBX4 (IntAct/BioGRID) [PMID 25281560]; CBX5 (BioGRID/HPRD) [PMID 17158748, 34079125]; CBX8 (IntAct/BioGRID) [PMID 25281560, 34079125].
H2BC6 interacts with CCDC25 (IntAct/BioGRID) [PMID 25281560, 34079125]; CCDC47 (BioGRID) [PMID 34079125]; CCDC59 (IntAct/BioGRID) [PMID 25281560]; CCDC71L (IntAct/BioGRID) [PMID 25281560, 34079125]; CCDC86 (IntAct/BioGRID) [PMID 25281560, 34079125]; CCNA2 (IntAct/BioGRID) [PMID 25281560]; CD4 (IntAct) [PMID 15047060]; CD81 (BioGRID) [PMID 23463506]; CDC73 (BioGRID) [PMID 34079125]; CDCA2 (IntAct/BioGRID) [PMID 25281560, 34079125]; CDCA5 (IntAct/BioGRID) [PMID 25281560, 34079125]; CDCA8 (IntAct/BioGRID) [PMID 25281560, 34079125]; CDS2 (BioGRID) [PMID 34079125]; CDYL (IntAct/BioGRID) [PMID 25281560, 33961781, 34079125]; CENPC (IntAct/BioGRID) [PMID 25281560, 34079125]; CENPT (IntAct/BioGRID) [PMID 25281560, 34079125]; CENPV (IntAct/BioGRID) [PMID 25281560, 34079125]; CETN2 (BioGRID) [PMID 33961781]; CFDP1 (BioGRID) [PMID 33961781, 34079125]; CFTR (IntAct) [PMID 35156780]; CHAF1A (BioGRID) [PMID 34079125]; CHAF1B (BioGRID) [PMID 34079125]; CHAMP1 (BioGRID) [PMID 34079125]; CHD1 (BioGRID) [PMID 34079125]; CHD1L (IntAct/BioGRID) [PMID 25281560].
H2BC6 interacts with CHD3 (BioGRID) [PMID 34079125]; CHD4 (BioGRID) [PMID 34079125]; CHD6 (IntAct/BioGRID) [PMID 25281560]; CHD7 (BioGRID) [PMID 34079125]; CHD8 (BioGRID) [PMID 34079125]; CHMP4B (IntAct/BioGRID) [PMID 25281560]; CHMP4C (BioGRID) [PMID 31586073]; CHMP5 (IntAct/BioGRID) [PMID 25281560]; CIZ1 (IntAct/BioGRID) [PMID 25281560, 34079125]; CKAP2 (IntAct/BioGRID) [PMID 25281560]; CMAS (IntAct/BioGRID) [PMID 25281560, 34079125]; CMTR1 (IntAct/BioGRID) [PMID 25281560, 34079125]; CMYA5 (IntAct) [PMID 19343720]; COX15 (IntAct/BioGRID) [PMID 29128334]; CPVL (IntAct/BioGRID) [PMID 25281560]; CRAMP1 (BioGRID) [PMID 33961781]; CSNK2A2 (BioGRID) [PMID 34079125]; CTCF (BioGRID) [PMID 34079125]; CTDSPL2 (BioGRID) [PMID 34079125]; CUL3 (IntAct/BioGRID) [PMID 25281560, 35563538]; CUL4A (IntAct/BioGRID) [PMID 25281560]; CUX1 (BioGRID) [PMID 34079125]; CWC27 (BioGRID) [PMID 34079125]; CWF19L1 (BioGRID) [PMID 34079125]; CXXC1 (BioGRID) [PMID 33961781].
H2BC6 interacts with DACH1 (BioGRID) [PMID 34079125]; DDX10 (BioGRID) [PMID 34079125]; DDX21 (HPRD) [PMID 17158748]; DDX31 (BioGRID) [PMID 34079125]; DDX3X (IntAct) [PMID 15047060]; DDX42 (BioGRID) [PMID 34079125]; DDX49 (IntAct/BioGRID) [PMID 25281560, 34079125]; DDX5 (IntAct) [PMID 15047060]; DDX55 (IntAct/BioGRID) [PMID 25281560, 34079125]; DDX56 (IntAct/BioGRID) [PMID 17353931, 34079125]; DDX59 (IntAct/BioGRID) [PMID 25281560]; DEK (BioGRID/HPRD) [PMID 17158748, 34079125]; DHRS2 (IntAct) [PMID 15047060]; DHX16 (BioGRID) [PMID 34079125]; DHX37 (BioGRID) [PMID 34079125]; DHX38 (BioGRID) [PMID 34079125]; DHX8 (BioGRID) [PMID 34079125]; DIDO1 (BioGRID) [PMID 34079125]; DLD (IntAct/BioGRID) [PMID 29128334]; DLG3 (IntAct/BioGRID) [PMID 17353931]; DLGAP5 (IntAct/BioGRID) [PMID 25281560]; DMAP1 (IntAct/BioGRID) [PMID 24463511, 33961781, 34079125]; DNAJC17 (IntAct/BioGRID) [PMID 25281560, 34079125]; DNAJC2 (IntAct/DIP) [PMID 21179169]; DNAJC8 (BioGRID) [PMID 34079125].
H2BC6 interacts with DNAJC9 (BioGRID) [PMID 34079125]; DNMT1 (BioGRID) [PMID 34079125]; DNMT3A (IntAct/BioGRID) [PMID 25281560, 34079125]; DNTTIP1 (IntAct/BioGRID) [PMID 25281560]; DNTTIP2 (BioGRID) [PMID 34079125]; DOK2 (IntAct) [PMID 31980649]; DPF2 (IntAct/BioGRID) [PMID 25281560]; DYNLL2 (IntAct/BioGRID) [PMID 25281560]; E2F1 (BIND) [PMID 12808131]; E2F6 (BioGRID) [PMID 34079125]; EBNA1BP2 (BioGRID) [PMID 34079125]; EDF1 (BioGRID) [PMID 34079125]; EED (BioGRID) [PMID 34079125]; EEF1B2 (IntAct) [PMID 15047060]; EGFR (IntAct) [PMID 15657067]; EHMT1 (BioGRID) [PMID 34079125]; EHMT2 (IntAct/BioGRID) [PMID 25281560, 34079125]; EIF3B (IntAct) [PMID 15047060]; EIF3C (IntAct) [PMID 15047060]; EIF3D (IntAct) [PMID 15047060]; EIF3E (IntAct) [PMID 15047060]; EIF3I (IntAct) [PMID 15047060]; EIF3K (IntAct) [PMID 15047060]; EIF3M (IntAct) [PMID 15047060]; EIF4A2 (IntAct) [PMID 15047060].
H2BC6 interacts with EIF4A3 (IntAct/BioGRID) [PMID 23084401]; EIF4H (IntAct/BioGRID) [PMID 25281560]; ELAC2 (IntAct/BioGRID) [PMID 25281560]; ELF1 (BioGRID) [PMID 34079125]; ELF2 (IntAct/BioGRID) [PMID 25281560, 34079125]; ELF3 (IntAct) [PMID 17353931]; ELK4 (IntAct) [PMID 31980649]; ELOA (BioGRID) [PMID 34079125]; EME1 (IntAct/BioGRID) [PMID 25281560]; ENO1 (IntAct/BioGRID) [PMID 15047060, 22658674]; EP400 (IntAct/BioGRID) [PMID 24463511, 33961781, 34079125]; EPC1 (IntAct/BioGRID) [PMID 24463511, 33961781]; EPC2 (IntAct/BioGRID) [PMID 24463511, 33961781]; ERCC1 (BioGRID) [PMID 34079125]; ERCC4 (BioGRID) [PMID 34079125]; ERCC5 (BioGRID) [PMID 34079125]; ESCO2 (IntAct/BioGRID) [PMID 25281560]; ESF1 (BioGRID) [PMID 34079125]; ESR1 (BioGRID) [PMID 20348541]; ESS2 (IntAct/BioGRID) [PMID 25281560, 34079125]; EXOSC10 (BioGRID) [PMID 34079125]; EXOSC3 (BioGRID) [PMID 34079125]; EXOSC6 (BioGRID) [PMID 34079125]; EXOSC8 (BioGRID) [PMID 34079125]; EXOSC9 (BioGRID) [PMID 34079125].
H2BC6 interacts with FAM169A (IntAct/BioGRID) [PMID 25281560, 34079125]; FAM50A (BioGRID) [PMID 34079125]; FANCI (BioGRID) [PMID 34079125]; FARSB (IntAct) [PMID 15047060]; FEN1 (BioGRID) [PMID 34079125]; FH (IntAct/DIP/BioGRID) [PMID 26237645]; FLYWCH2 (IntAct/BioGRID) [PMID 25281560, 34079125]; FOXC1 (IntAct/BioGRID) [PMID 25281560, 34079125]; FOXM1 (IntAct/BioGRID) [PMID 25281560]; FRG1 (IntAct/BioGRID) [PMID 25281560, 34079125]; FTO (BioGRID) [PMID 34079125]; FUS (BioGRID) [PMID 34079125]; GAPDH (IntAct) [PMID 15047060]; GATAD2A (BioGRID) [PMID 34079125]; GATAD2B (BioGRID) [PMID 34079125]; GH1 (IntAct) [PMID 17353931]; GINS3 (BioGRID) [PMID 33961781]; GLYR1 (BioGRID) [PMID 34079125]; GNAI2 (IntAct) [PMID 15047060]; GNL2 (BioGRID) [PMID 34079125]; GNL3L (IntAct/BioGRID) [PMID 25281560, 34079125]; GON4L (IntAct/BioGRID) [PMID 25281560, 33961781]; GPALPP1 (IntAct/BioGRID) [PMID 25281560, 34079125]; GPATCH4 (BioGRID) [PMID 34079125]; GPKOW (BioGRID) [PMID 34079125].
H2BC6 interacts with GRB2 (IntAct) [PMID 31980649]; GRHL1 (IntAct) [PMID 35013237]; GTF2B (BioGRID) [PMID 34079125]; GTF2E2 (BioGRID) [PMID 34079125]; GTF2F1 (BioGRID) [PMID 34079125]; GTF2F2 (BioGRID) [PMID 34079125]; GTF2I (BioGRID) [PMID 34079125]; GTF3C1 (BioGRID) [PMID 34079125]; GTF3C2 (IntAct/BioGRID) [PMID 25281560, 34079125]; GTF3C4 (BioGRID) [PMID 34079125]; H1-1 (HPRD) [PMID 17158748]; H1-2 (HPRD) [PMID 17158748]; H1-6 (BioGRID) [PMID 33961781]; H2AC1 (IntAct) [PMID 27992841]; H2AC11 (IntAct/BioGRID) [PMID 24463511, 27462807, 33961781]; H2AC12 (DIP) [PMID 26237645]; H2AC13 (IntAct/BioGRID) [PMID 24463511, 27462807, 33961781]; H2AC15 (IntAct/BioGRID) [PMID 24463511, 27462807, 33961781]; H2AC16 (IntAct/BioGRID) [PMID 24463511, 27462807, 33961781]; H2AC17 (IntAct/BioGRID) [PMID 24463511, 27462807, 33961781]; H2AC18 (IntAct/BioGRID) [PMID 25281560, 34079125]; H2AC19 (IntAct/BioGRID) [PMID 25281560, 34079125]; H2AC21 (BioGRID) [PMID 33961781, 34079125]; H2AX (BioGRID/HPRD) [PMID 16522924, 17158748, 33961781, 34079125]; H2AZ1 (IntAct/DIP/BioGRID) [PMID 24463511, 26237645, 33961781, 34079125].
H2BC6 interacts with H2BC11 (BioGRID) [PMID 33961781]; H2BC17 (BioGRID) [PMID 34079125]; H2BC18 (BioGRID) [PMID 34079125]; H2BC3 (DIP) [PMID 26237645]; H3-3A (DIP/HPRD) [PMID 17158748, 26237645]; H3-3B (DIP/HPRD) [PMID 17158748, 26237645]; H3-7 (BioGRID) [PMID 33961781]; H3C1 (IntAct) [PMID 15115762, 24463511, 27992841]; H3C10 (IntAct) [PMID 15115762, 24463511, 27992841]; H3C11 (IntAct) [PMID 15115762, 24463511, 27992841]; H3C12 (IntAct) [PMID 15115762, 24463511, 27992841]; H3C13 (BioGRID) [PMID 29104064]; H3C14 (BioGRID) [PMID 29104064]; H3C15 (BioGRID) [PMID 29104064]; H3C2 (IntAct) [PMID 15115762, 24463511, 27992841]; H3C3 (IntAct) [PMID 15115762, 24463511, 27992841]; H3C4 (IntAct) [PMID 15115762, 24463511, 27992841]; H3C6 (IntAct) [PMID 15115762, 24463511, 27992841]; H3C7 (IntAct) [PMID 15115762, 24463511, 27992841]; H3C8 (IntAct) [PMID 15115762, 24463511, 27992841]; H4C1 (IntAct/DIP/BioGRID) [PMID 24463511, 26237645, 27992841, 34079125]; H4C11 (IntAct/DIP/BioGRID) [PMID 24463511, 26237645, 27992841, 34079125]; H4C12 (IntAct/DIP/BioGRID) [PMID 24463511, 26237645, 27992841, 34079125]; H4C13 (IntAct/DIP/BioGRID) [PMID 24463511, 26237645, 27992841, 34079125]; H4C14 (IntAct/DIP/BioGRID) [PMID 24463511, 26237645, 27992841, 34079125].
H2BC6 interacts with H4C15 (IntAct/DIP/BioGRID) [PMID 24463511, 26237645, 27992841, 34079125]; H4C16 (IntAct/DIP/BioGRID) [PMID 24463511, 26237645, 27992841, 34079125]; H4C2 (IntAct/DIP/BioGRID) [PMID 24463511, 26237645, 27992841, 34079125]; H4C3 (IntAct/DIP/BioGRID) [PMID 24463511, 26237645, 27992841, 34079125]; H4C4 (IntAct/DIP/BioGRID) [PMID 24463511, 26237645, 27992841, 34079125]; H4C5 (IntAct/DIP/BioGRID) [PMID 24463511, 26237645, 27992841, 34079125]; H4C6 (IntAct/DIP/BioGRID) [PMID 24463511, 26237645, 27992841, 34079125]; H4C8 (IntAct/DIP/BioGRID) [PMID 24463511, 26237645, 27992841, 34079125]; H4C9 (IntAct/DIP/BioGRID) [PMID 24463511, 26237645, 27992841, 34079125]; HDAC1 (BioGRID/HPRD) [PMID 17158748, 33961781]; HDGF (IntAct/BioGRID) [PMID 21907836, 25281560, 34079125]; HDGFL2 (BioGRID) [PMID 34079125]; HEATR1 (BioGRID) [PMID 34079125]; HELLS (IntAct/BioGRID) [PMID 25281560, 34079125]; HEXIM1 (BioGRID) [PMID 29845934]; HIRIP3 (IntAct/BioGRID) [PMID 25281560, 34079125]; HMG20A (BioGRID) [PMID 33961781, 34079125]; HMGA1 (BioGRID) [PMID 34079125]; HMGA2 (BioGRID) [PMID 34079125]; HMGB2 (IntAct/BioGRID) [PMID 25281560]; HMGB3 (BioGRID) [PMID 34079125]; HMGN1 (BioGRID) [PMID 34079125]; HMGXB4 (BioGRID) [PMID 34079125]; HNF4A (BIND) [PMID 14988562]; HNRNPA1 (IntAct) [PMID 15047060].
H2BC6 interacts with HNRNPA2B1 (IntAct) [PMID 15047060]; HNRNPD (IntAct/BioGRID) [PMID 15047060, 26318153]; HNRNPH1 (IntAct) [PMID 15047060]; HOXB9 (IntAct/BioGRID) [PMID 25281560]; HP1BP3 (BioGRID) [PMID 34079125]; HPF1 (BioGRID) [PMID 28190768]; HSP90AA1 (IntAct) [PMID 15047060]; HSP90AB1 (IntAct) [PMID 15047060]; HSPA6 (HPRD) [PMID 17158748]; HSPA8 (IntAct) [PMID 15047060]; HSPD1 (IntAct) [PMID 15047060]; ICAM1 (BioGRID) [PMID 23463506]; IGBP1 (IntAct/BioGRID) [PMID 25281560]; IGSF8 (BioGRID) [PMID 23463506]; IK (BioGRID) [PMID 34079125]; IKBKE (IntAct) [PMID 17353931]; IL33 (IntAct) [PMID 18688256]; ILKAP (BioGRID) [PMID 34079125]; INCENP (IntAct/BioGRID) [PMID 25281560, 34079125]; ING3 (IntAct/BioGRID) [PMID 24463511, 33961781]; INTS1 (BioGRID) [PMID 34079125]; INTS3 (BioGRID) [PMID 34079125]; IPO4 (BioGRID) [PMID 34079125]; IPO9 (IntAct/BioGRID) [PMID 24463511, 25281560, 33961781, 34079125]; ITGA4 (BioGRID) [PMID 22623428].
H2BC6 interacts with IWS1 (IntAct/BioGRID) [PMID 25281560, 34079125]; JADE3 (IntAct/BioGRID) [PMID 25281560]; JUN (IntAct) [PMID 25609649]; KAT5 (IntAct/BioGRID) [PMID 24463511, 33961781]; KAT7 (IntAct/BioGRID) [PMID 25281560, 34079125]; KAT8 (IntAct/BioGRID) [PMID 25281560, 34079125]; KBTBD6 (IntAct/BioGRID) [PMID 25281560, 34079125]; KDM1A (BioGRID) [PMID 34079125]; KDM1B (IntAct/BioGRID) [PMID 25281560]; KDM2A (IntAct/BioGRID) [PMID 25281560, 34079125]; KDM2B (BioGRID) [PMID 34079125]; KDM4B (IntAct/BioGRID) [PMID 25281560]; KIAA1143 (BioGRID) [PMID 34079125]; KIF18A (IntAct/BioGRID) [PMID 25281560]; KIF18B (IntAct/BioGRID) [PMID 25281560, 34079125]; KIF20A (IntAct/BioGRID) [PMID 25281560, 34079125]; KIF20B (BioGRID) [PMID 34079125]; KIF22 (IntAct/BioGRID) [PMID 25281560, 34079125]; KIF23 (IntAct/BioGRID) [PMID 25281560, 34079125]; KIF2C (IntAct/BioGRID) [PMID 25281560]; KIF4A (IntAct/BioGRID) [PMID 25281560, 34079125]; KIFC1 (IntAct/BioGRID) [PMID 25281560, 34079125]; KMT2A (IntAct/BioGRID) [PMID 25281560, 34079125]; KMT2B (BioGRID) [PMID 34079125]; KNOP1 (BioGRID) [PMID 34079125].
H2BC6 interacts with KPNA3 (BioGRID) [PMID 34079125]; KPNA4 (IntAct) [PMID 22810585]; KPNB1 (IntAct) [PMID 15047060]; KRT17 (BioGRID) [PMID 29859926]; L3MBTL3 (IntAct/BioGRID) [PMID 25281560, 34079125]; LARP7 (BioGRID) [PMID 29845934]; LAS1L (BioGRID) [PMID 34079125]; LCK (IntAct) [PMID 15047060, 31980649]; LEMD3 (IntAct/BioGRID) [PMID 25281560, 34079125]; LIG3 (IntAct/BioGRID) [PMID 25281560, 33961781, 34079125]; LILRA3 (HPRD) [PMID 17158748]; LIN54 (BioGRID) [PMID 34079125]; LIN9 (IntAct/BioGRID) [PMID 25281560, 34079125]; LRIF1 (IntAct/BioGRID) [PMID 25281560, 34079125]; LRPPRC (IntAct) [PMID 15047060]; LRRC41 (BioGRID) [PMID 34079125]; LRWD1 (BioGRID) [PMID 34079125]; LSG1 (BioGRID) [PMID 34079125]; LYAR (IntAct/BioGRID) [PMID 17353931, 34079125]; MACROH2A1 (BioGRID/HPRD) [PMID 17158748, 33961781, 34079125]; MACROH2A2 (BioGRID) [PMID 33961781, 34079125]; MAGEB2 (IntAct) [PMID 17353931]; MAGOH (IntAct/BioGRID) [PMID 23084401]; MAP1B (BioGRID) [PMID 35777956]; MAPK7 (IntAct) [PMID 31980649].
H2BC6 interacts with MAX (BIND) [PMID 12808131]; MAZ (BioGRID) [PMID 34079125]; MBD4 (BioGRID) [PMID 34079125]; MBTD1 (BioGRID) [PMID 33961781]; MCM10 (IntAct/BioGRID) [PMID 25281560]; MCM2 (BioGRID) [PMID 25963833, 33961781]; MCM4 (BioGRID) [PMID 33961781]; MCM5 (BioGRID) [PMID 25963833]; MDC1 (BioGRID) [PMID 34079125]; MEAF6 (BioGRID) [PMID 33961781]; MECP2 (IntAct/BioGRID) [PMID 25281560, 34079125]; MEF2A (IntAct/BioGRID) [PMID 25609649]; MEN1 (IntAct/BioGRID) [PMID 25281560]; MEPCE (BioGRID) [PMID 29845934, 34079125]; METTL3 (IntAct/BioGRID) [PMID 25281560, 34079125]; MGA (BioGRID) [PMID 34079125]; MIDEAS (BioGRID) [PMID 34079125]; MIER1 (IntAct/BioGRID) [PMID 25281560, 33961781]; MIER3 (BioGRID) [PMID 33961781]; MIS18BP1 (IntAct/BioGRID) [PMID 25281560, 34079125]; MKI67 (BioGRID) [PMID 34079125]; MME (IntAct) [PMID 15047060]; MMS22L (BioGRID) [PMID 33961781]; MNAT1 (IntAct/BioGRID) [PMID 25281560]; MORC2 (IntAct/BioGRID) [PMID 25281560, 34079125].
H2BC6 interacts with MORC3 (IntAct/BioGRID) [PMID 25281560]; MORF4L1 (IntAct) [PMID 24463511]; MORF4L2 (IntAct/BioGRID) [PMID 24463511, 25281560]; MPG (IntAct/BioGRID) [PMID 25281560]; MPHOSPH6 (BioGRID) [PMID 34079125]; MPHOSPH8 (IntAct/BioGRID) [PMID 25281560, 34079125]; MRGBP (IntAct/BioGRID) [PMID 24463511, 25281560, 34079125]; MSH2 (BioGRID) [PMID 34079125]; MSH3 (BioGRID) [PMID 34079125]; MSH6 (BioGRID) [PMID 34079125]; MSL1 (IntAct/BioGRID) [PMID 25281560, 34079125]; MSL3 (IntAct/BioGRID) [PMID 25281560]; MTF2 (BioGRID) [PMID 34079125]; MUS81 (IntAct/BioGRID) [PMID 25281560]; MYBL2 (BioGRID) [PMID 34079125]; MYC (BIND) [PMID 12808131]; MYL12A (IntAct) [PMID 15047060]; MYL6 (IntAct) [PMID 15047060]; MYSM1 (BioGRID) [PMID 34079125]; NAP1L1 (IntAct) [PMID 24463511]; NAT10 (BioGRID) [PMID 34079125]; NCBP1 (BioGRID) [PMID 34079125]; NCBP3 (BioGRID) [PMID 34079125]; NCL (IntAct) [PMID 15047060]; NELFA (BioGRID) [PMID 34079125].
H2BC6 interacts with NFATC1 (IntAct/BioGRID) [PMID 25609649]; NFATC2IP (IntAct/BioGRID) [PMID 25281560, 34079125]; NFIA (BioGRID) [PMID 34079125]; NFIB (BioGRID) [PMID 34079125]; NFKB1 (IntAct) [PMID 25609649]; NFRKB (BioGRID) [PMID 34079125]; NIFK (BioGRID) [PMID 34079125]; NIPBL (BioGRID) [PMID 34079125]; NME2 (IntAct/BioGRID) [PMID 17353931]; NMNAT1 (BioGRID) [PMID 34079125]; NOL11 (BioGRID) [PMID 34079125]; NOL9 (BioGRID) [PMID 34079125]; NOP14 (BioGRID) [PMID 34079125]; NOSIP (BioGRID) [PMID 34079125]; NPAT (BioGRID) [PMID 33961781]; NPM1 (IntAct/BioGRID) [PMID 15047060, 26496610, 30532072, 34079125]; NPM3 (IntAct/BioGRID) [PMID 25281560]; NR2C2 (BioGRID) [PMID 34079125]; NSD1 (BioGRID) [PMID 34079125]; NSD2 (BioGRID) [PMID 34079125]; NSD3 (IntAct/BioGRID) [PMID 25281560, 34079125]; NSRP1 (BioGRID) [PMID 34079125]; NUBP2 (BioGRID) [PMID 34079125]; NUCKS1 (BioGRID) [PMID 34079125]; NUDT5 (IntAct/BioGRID) [PMID 25281560].
H2BC6 interacts with NUMA1 (BioGRID) [PMID 34079125]; NUSAP1 (IntAct/BioGRID) [PMID 25281560, 34079125]; NVL (BioGRID) [PMID 34079125]; NXF1 (BioGRID) [PMID 22658674]; ORC2 (BioGRID) [PMID 34079125]; ORC3 (BioGRID) [PMID 34079125]; ORC5 (BioGRID) [PMID 34079125]; PAICS (IntAct/BioGRID) [PMID 25281560]; PALB2 (IntAct/BioGRID) [PMID 25281560]; PAPOLA (BioGRID) [PMID 34079125]; PARG (IntAct/BioGRID) [PMID 25281560]; PARP1 (IntAct/BioGRID/HPRD) [PMID 17158748, 24463511, 28190768, 34079125]; PARP2 (IntAct/BioGRID) [PMID 25281560, 28190768, 33961781]; PBRM1 (BioGRID) [PMID 34079125]; PCGF1 (IntAct/BioGRID) [PMID 25281560]; PCYT1A (BioGRID) [PMID 34079125]; PDAP1 (IntAct/BioGRID) [PMID 25281560]; PDCD4 (IntAct/BioGRID) [PMID 25281560]; PDS5A (BioGRID) [PMID 34079125]; PDS5B (BioGRID) [PMID 34079125]; PHB1 (IntAct) [PMID 15047060]; PHC1 (IntAct/BioGRID) [PMID 25281560, 34079125]; PHC2 (IntAct/BioGRID) [PMID 25281560, 34079125]; PHC3 (BioGRID) [PMID 34079125]; PHF10 (BioGRID) [PMID 34079125].
H2BC6 interacts with PHF14 (BioGRID/HPRD) [PMID 17158748, 33961781, 34079125]; PHF2 (IntAct/BioGRID) [PMID 25281560, 34079125]; PHF3 (BioGRID) [PMID 34079125]; PHF6 (IntAct/BioGRID) [PMID 25281560]; PHIP (BioGRID) [PMID 34079125]; PIAS1 (BioGRID) [PMID 34079125]; PIAS2 (BioGRID) [PMID 34079125]; PIAS4 (BioGRID) [PMID 34079125]; PINX1 (IntAct/BioGRID) [PMID 17353931, 25281560, 34079125]; PLIN3 (IntAct/BioGRID) [PMID 25281560]; PML (BioGRID) [PMID 30532072]; PMS2 (IntAct/BioGRID) [PMID 25281560]; POGZ (BioGRID) [PMID 34079125]; POLA1 (BioGRID) [PMID 34079125]; POLA2 (BioGRID) [PMID 34079125]; POLB (IntAct/BioGRID) [PMID 25281560]; POLD1 (BioGRID) [PMID 34079125]; POLD3 (BioGRID) [PMID 34079125]; POLR3C (BioGRID) [PMID 34079125]; POTEE (BioGRID) [PMID 33961781]; PPAN (BioGRID) [PMID 34079125]; PPIL2 (IntAct/BioGRID) [PMID 25281560, 34079125]; PPM1G (IntAct/BioGRID) [PMID 25281560, 33961781, 34079125]; PPP1R2 (IntAct/BioGRID) [PMID 25281560]; PRC1 (IntAct/BioGRID) [PMID 25281560].
H2BC6 interacts with PRCC (BioGRID) [PMID 34079125]; PRDM15 (IntAct/BioGRID) [PMID 25281560]; PRKCB (IntAct) [PMID 31980649]; PRKDC (IntAct) [PMID 24463511]; PRMT5 (HPRD) [PMID 17158748]; PRPF31 (BioGRID) [PMID 34079125]; PRPF4 (BioGRID) [PMID 34079125]; PSIP1 (BioGRID) [PMID 34079125]; PSMD10 (IntAct/BioGRID) [PMID 17353931]; PSMD14 (BioGRID) [PMID 30745168]; PTMA (HPRD) [PMID 8814229]; PTPN11 (IntAct/BioGRID) [PMID 25281560]; PTPN2 (BioGRID) [PMID 34079125]; PUS7 (BioGRID) [PMID 34079125]; PWWP2A (IntAct/BioGRID) [PMID 25281560, 34079125]; QSER1 (BioGRID) [PMID 34079125]; RACGAP1 (IntAct/BioGRID) [PMID 25281560, 34079125]; RACK1 (IntAct) [PMID 15047060]; RAD18 (BioGRID) [PMID 34079125]; RAD23B (IntAct/BioGRID) [PMID 25281560]; RAD51AP1 (IntAct/BioGRID) [PMID 25281560, 34079125]; RAD51B (IntAct/HPRD) [PMID 14595808]; RADX (BioGRID) [PMID 34079125]; RAI1 (IntAct/BioGRID) [PMID 25281560, 34079125]; RAN (IntAct/HPRD) [PMID 15047060, 17158748].
H2BC6 interacts with RARA (BioGRID) [PMID 26496610, 30532072, 34079125]; RB1 (BioGRID) [PMID 34079125]; RBBP4 (BioGRID) [PMID 34079125]; RBBP5 (BioGRID) [PMID 34079125]; RBM34 (BioGRID) [PMID 34079125]; RCC1 (HPRD) [PMID 17158748]; RCC2 (IntAct/BioGRID) [PMID 25281560]; RCOR1 (BioGRID) [PMID 34079125]; RECQL (IntAct/BioGRID) [PMID 25281560, 34079125]; RECQL4 (BioGRID) [PMID 29229926]; RECQL5 (IntAct/BioGRID) [PMID 25281560]; REXO4 (BioGRID) [PMID 34079125]; RFC1 (IntAct/BioGRID) [PMID 25281560, 34079125]; RFC4 (BioGRID) [PMID 34079125]; RFX5 (IntAct/BioGRID) [PMID 25281560, 34079125]; RIF1 (BioGRID) [PMID 34079125]; RING1 (BioGRID) [PMID 34079125]; RIOK1 (BioGRID) [PMID 21081503]; RIOX2 (BioGRID) [PMID 34079125]; RLF (IntAct/BioGRID) [PMID 25281560, 34079125]; RNASEH2A (IntAct/BioGRID) [PMID 25281560]; RNASEH2B (IntAct/BioGRID) [PMID 25281560, 34079125]; RNF169 (IntAct/BioGRID) [PMID 25281560, 34079125]; RNF2 (IntAct/DIP/BioGRID) [PMID 21179169, 34079125]; RNF4 (BioGRID) [PMID 32521226].
H2BC6 interacts with RP9 (BioGRID) [PMID 34079125]; RPA2 (BioGRID) [PMID 34079125]; RPA3 (BioGRID) [PMID 34079125]; RPL11 (IntAct) [PMID 15047060]; RPL18 (IntAct) [PMID 15047060]; RPL22 (IntAct) [PMID 15047060]; RPL7 (IntAct) [PMID 15047060]; RPL7A (IntAct) [PMID 15047060]; RPLP0 (IntAct) [PMID 15047060]; RPLP1 (IntAct) [PMID 15047060]; RPS10 (IntAct) [PMID 15047060]; RPS12 (IntAct) [PMID 15047060]; RPS13 (IntAct) [PMID 15047060]; RPS18 (IntAct) [PMID 15047060]; RPS19 (IntAct) [PMID 15047060]; RPS24 (IntAct) [PMID 15047060]; RPS27L (BioGRID) [PMID 34079125]; RPS3A (IntAct) [PMID 15047060]; RPS4X (IntAct) [PMID 15047060]; RPS7 (IntAct) [PMID 15047060]; RPS8 (IntAct) [PMID 15047060]; RPS9 (IntAct) [PMID 15047060]; RPSA (IntAct) [PMID 15047060]; RPUSD2 (BioGRID) [PMID 34079125]; RREB1 (BioGRID) [PMID 34079125].
H2BC6 interacts with RRP15 (BioGRID) [PMID 34079125]; RSF1 (IntAct/BioGRID) [PMID 25281560, 34079125]; RSRC2 (IntAct/BioGRID) [PMID 25281560]; RTF1 (BioGRID) [PMID 34079125]; RUVBL1 (IntAct/BioGRID) [PMID 24463511, 33961781]; RUVBL2 (IntAct/BioGRID) [PMID 24463511, 33961781]; RYBP (IntAct) [PMID 34316702]; SARNP (BioGRID) [PMID 34079125]; SBNO1 (BioGRID) [PMID 34079125]; SCAF11 (BioGRID) [PMID 34079125]; SCML2 (BioGRID) [PMID 34079125]; SDCBP (IntAct/BioGRID) [PMID 25281560]; SDE2 (IntAct/BioGRID) [PMID 25281560]; SDHA (IntAct/BioGRID) [PMID 29128334]; SENP6 (BioGRID) [PMID 34079125]; SGF29 (IntAct/BioGRID) [PMID 25281560, 34079125]; SGO1 (IntAct/BioGRID) [PMID 25281560]; SGO2 (IntAct/BioGRID) [PMID 25281560]; SIRT1 (IntAct/BioGRID) [PMID 19343720]; SLBP (IntAct/BioGRID) [PMID 25281560]; SLC4A1AP (BioGRID) [PMID 34079125]; SLFN11 (BioGRID) [PMID 33536335, 34079125]; SLU7 (BioGRID) [PMID 34079125]; SLX9 (BioGRID) [PMID 34079125]; SMARCA1 (BioGRID) [PMID 34079125].
H2BC6 interacts with SMARCA4 (BioGRID) [PMID 34079125]; SMARCA5 (BioGRID) [PMID 34079125]; SMARCAD1 (BioGRID) [PMID 34079125]; SMARCC1 (BioGRID) [PMID 34079125]; SMARCC2 (BioGRID) [PMID 34079125]; SMARCE1 (BioGRID) [PMID 34079125]; SMCHD1 (IntAct/BioGRID) [PMID 25281560, 34079125]; SMNDC1 (BioGRID) [PMID 34079125]; SNW1 (BioGRID) [PMID 34079125]; SPAG7 (IntAct/BioGRID) [PMID 25281560, 34079125]; SPEN (BioGRID) [PMID 34079125]; SPRTN (BioGRID) [PMID 23254330]; SRBD1 (IntAct/BioGRID) [PMID 25281560, 34079125]; SRCAP (IntAct/BioGRID) [PMID 24463511, 25281560, 33961781, 34079125]; SRFBP1 (BioGRID) [PMID 34079125]; SRSF2 (BioGRID) [PMID 34079125]; SS18L2 (BioGRID) [PMID 33961781]; SSRP1 (IntAct/BioGRID) [PMID 15047060, 24463511, 33961781, 34079125]; STAG1 (BioGRID) [PMID 34079125]; STAG2 (BioGRID) [PMID 34079125]; STEEP1 (BioGRID) [PMID 34079125]; SUB1 (BioGRID) [PMID 34079125]; SUGP1 (BioGRID) [PMID 34079125]; SUGT1 (IntAct/BioGRID) [PMID 25281560]; SUPT16H (IntAct/BioGRID) [PMID 24463511, 33961781, 34079125].
H2BC6 interacts with SUPT5H (BioGRID) [PMID 34079125]; SUZ12 (IntAct/BioGRID) [PMID 25281560, 34079125]; TADA3 (BioGRID) [PMID 34079125]; TAF1 (BIND) [PMID 12808131]; TAF5L (BioGRID) [PMID 34079125]; TAGLN2 (IntAct/BioGRID) [PMID 25281560]; TASOR (BioGRID) [PMID 34079125]; TBCB (IntAct/BioGRID) [PMID 25281560]; TCERG1 (BioGRID) [PMID 34079125]; TCF20 (BioGRID) [PMID 34079125]; TDP1 (BioGRID) [PMID 34079125]; TERF2 (IntAct/BioGRID) [PMID 25281560, 34079125]; TET2 (BioGRID) [PMID 29735542]; TEX10 (BioGRID) [PMID 33961781, 34079125]; TGM2 (HPRD) [PMID 9973324]; TMPO (IntAct/BioGRID) [PMID 26496610, 34079125]; TNPO1 (IntAct) [PMID 15047060]; TONSL (BioGRID) [PMID 33961781]; TOP1 (BioGRID/HPRD) [PMID 17158748, 34079125]; TOP2A (BioGRID) [PMID 34079125]; TOP2B (BioGRID) [PMID 34079125]; TOPBP1 (IntAct/BioGRID) [PMID 25281560]; TOR1AIP1 (IntAct/BioGRID) [PMID 25281560, 34079125]; TP53BP1 (IntAct) [PMID 27462807]; TP53BP2 (IntAct/BioGRID) [PMID 25416956].
H2BC6 interacts with TPD52 (IntAct/BioGRID) [PMID 25281560]; TPX2 (IntAct/BioGRID) [PMID 25281560, 34079125]; TRIM24 (BioGRID) [PMID 34079125]; TRIM29 (BioGRID) [PMID 26381412]; TRIM41 (BioGRID) [PMID 33961781]; TRIP12 (IntAct/BioGRID) [PMID 25281560, 34079125]; TRMT5 (BioGRID) [PMID 34079125]; TRMT6 (BioGRID) [PMID 34079125]; TRRAP (IntAct/BioGRID) [PMID 24463511, 33961781]; TSR1 (IntAct/BioGRID) [PMID 25281560, 34079125]; TUBA1A (IntAct) [PMID 15047060]; TUBB (IntAct) [PMID 15047060]; UBB (IntAct) [PMID 15047060, 27462807]; UBE2A (BioGRID) [PMID 28031328]; UBE2O (IntAct/BioGRID) [PMID 25281560]; UBR2 (BioGRID) [PMID 22616001]; UBTF (BioGRID) [PMID 33961781, 34079125]; UBXN7 (BioGRID) [PMID 34079125]; UGT2B7 (IntAct) [PMID 24366439]; UHRF1 (IntAct/BioGRID) [PMID 25281560, 34079125]; UIMC1 (IntAct/BioGRID) [PMID 25281560, 34079125]; UNG (IntAct/BioGRID) [PMID 25281560]; UPF3B (IntAct/BioGRID) [PMID 25281560]; USP3 (BioGRID) [PMID 34079125]; USP39 (BioGRID) [PMID 34079125].
H2BC6 interacts with USP48 (IntAct/BioGRID) [PMID 25281560, 33903120, 34079125]; UTP14A (BioGRID) [PMID 34079125]; UTP3 (BioGRID) [PMID 34079125]; VDAC1 (IntAct/BioGRID) [PMID 15047060, 29128334]; VDAC2 (IntAct) [PMID 15047060]; VDAC3 (IntAct) [PMID 15047060]; VHL (IntAct/BioGRID) [PMID 17353931]; VIM (IntAct) [PMID 15047060]; VIRMA (BioGRID) [PMID 29507755]; VPS72 (IntAct/BioGRID) [PMID 24463511, 25281560, 33961781, 34079125]; VRK1 (IntAct/BioGRID) [PMID 25281560, 34079125]; VRK2 (BioGRID) [PMID 34079125]; WAPL (BioGRID) [PMID 34079125]; WDR43 (BioGRID) [PMID 34079125]; WDR70 (BioGRID) [PMID 34079125]; WDR76 (IntAct/BioGRID) [PMID 25281560]; WDR77 (HPRD) [PMID 17158748]; WIZ (BioGRID) [PMID 34079125]; WRAP73 (BioGRID) [PMID 34079125]; XPC (IntAct/BioGRID) [PMID 25281560, 33961781]; XRCC1 (IntAct/BioGRID) [PMID 25281560, 34079125]; XRCC5 (IntAct/BioGRID/HPRD) [PMID 17158748, 24463511, 34079125]; XRCC6 (IntAct/BioGRID/HPRD) [PMID 17158748, 24463511, 34079125]; YBX1 (IntAct) [PMID 15047060]; YEATS4 (IntAct/BioGRID) [PMID 24463511, 25281560, 33961781, 34079125].
H2BC6 interacts with YJU2 (IntAct/BioGRID) [PMID 25281560]; YWHAB (IntAct/BioGRID) [PMID 25281560]; YWHAQ (BioGRID) [PMID 15161933]; ZBTB24 (IntAct/BioGRID) [PMID 25281560]; ZC3HC1 (IntAct/BioGRID) [PMID 25281560, 34079125]; ZEB1 (BioGRID) [PMID 34079125]; ZFP91 (IntAct/BioGRID) [PMID 25281560]; ZHX3 (BioGRID) [PMID 34079125]; ZKSCAN4 (IntAct/BioGRID) [PMID 25281560, 34079125]; ZMAT2 (IntAct/BioGRID) [PMID 25281560, 34079125]; ZMYM2 (BioGRID) [PMID 34079125]; ZMYM3 (BioGRID) [PMID 34079125]; ZMYM4 (BioGRID) [PMID 34079125]; ZMYND8 (BioGRID) [PMID 34079125]; ZNF148 (BioGRID) [PMID 34079125]; ZNF174 (IntAct/BioGRID) [PMID 25281560, 34079125]; ZNF226 (IntAct/BioGRID) [PMID 25281560]; ZNF24 (BioGRID) [PMID 34079125]; ZNF280C (BioGRID) [PMID 34079125]; ZNF280D (BioGRID) [PMID 34079125]; ZNF281 (BioGRID) [PMID 34079125]; ZNF292 (BioGRID) [PMID 34079125]; ZNF362 (IntAct/BioGRID) [PMID 25281560, 34079125]; ZNF384 (BioGRID) [PMID 34079125]; ZNF512 (IntAct/BioGRID) [PMID 25281560, 34079125].
H2BC6 interacts with ZNF512B (IntAct/BioGRID) [PMID 25281560, 34079125]; ZNF592 (BioGRID) [PMID 34079125]; ZNF629 (IntAct/BioGRID) [PMID 25281560]; ZNF644 (BioGRID) [PMID 34079125]; ZNF687 (BioGRID) [PMID 34079125]; ZNF711 (BioGRID) [PMID 34079125]; ZNF768 (IntAct/BioGRID) [PMID 25281560]; ZNF8 (IntAct/BioGRID) [PMID 25281560, 34079125]; ZNHIT1 (IntAct/BioGRID) [PMID 24463511, 33961781]; ZRANB2 (BioGRID) [PMID 34079125]; ZSCAN21 (BioGRID) [PMID 34079125].